deoxynucleoside kinase activity
Rattus norvegicus, Gene Ontology annotations

Catalysis of the reaction: ATP + 2'-deoxynucleoside = ADP + 2'-deoxynucleoside 5'-phosphate.

Identifier: GO:0019136
Parent terms: is a nucleobase-containing compound kinase activity
Child terms with annotated genes: deoxyadenosine kinase activity (4); deoxycytidine kinase activity (3); deoxyguanosine kinase activity (2); thymidine kinase activity (2)
Aspect: molecular function
Evidence codes: IEA electronic annotation; ISO sequence orthology

Genes annotated directly (3):
- Dguok (deoxyguanosine kinase): enables, ISO
- Dck (deoxycytidine kinase): enables, IEA
- Tk2 (thymidine kinase 2): enables, IEA

Further genes annotated to more specific terms (2):
Tk1 Adk
